# glucose metabolic process

Organism: Aspergillus nidulans FGSC A4
Source: Gene Ontology annotations
Aspect: biological process
Evidence codes: IBA biological aspect of ancestor; IEA electronic annotation

The chemical reactions and pathways involving glucose, the aldohexose gluco-hexose. D-glucose is dextrorotatory and is sometimes known as dextrose; it is an important source of energy for living organisms and is found free as well as combined in homo- and hetero-oligosaccharides and polysaccharides.

Genes annotated directly (4):
- ANIA_02583 (glyceraldehyde-3-phosphate dehydrogenase (phosphorylating) gpdC): involved in, IEA
- ANIA_10844 (bifunctional nucleoside/nucleotide kinase/histidine phosphatase family protein): involved in, IEA
- gpdA (glyceraldehyde 3-phosphate dehydrogenase GpdA): involved in, IEA
- gsdA: involved in, IBA; IEA

Genes annotated directly: involved in, IBA (6):
ANIA_03184, ANIA_02638, ANIA_04255, hxkA, ANIA_03432, ANIA_02180

Further genes annotated to more specific terms (10):
- acuF (phosphoenolpyruvate carboxykinase PCK1)
- ANIA_02875 (fructose-bisphosphate aldolase FBA1)
- ANIA_03059 (protein pgmA)
- ANIA_04462 (pyruvate carboxylase pycA)
- ANIA_05843 (protein pdkA)
- ANIA_05908 (protein tpiB)
- ANIA_06037 (glucose-6-phosphate isomerase)
- fbp1 (fructose 1,6-bisphosphate 1-phosphatase)
- pgkA (phosphoglycerate kinase pgkA)
- tpiA

Identifier: GO:0006006
Synonyms: cellular glucose metabolic process; glucose metabolism
Parent terms: is a hexose metabolic process
Child terms with annotated genes: glucose catabolic process (3); gluconeogenesis (10)
